Organism: Danio rerio
Source: Alliance of Genome Resources disease annotations
Evidence codes: IEA electronic annotation

Associated genes (1):
- pcyt2 (phosphate cytidylyltransferase 2, ethanolamine): implicated via orthology, IEA based on PCYT2 (Hsa)

Disease: hereditary spastic paraplegia 82
A hereditary spastic paraplegia characterized by onset in infancy of global developmental delay, significant motor impairment, and progressive spasticity mainly affecting the lower limbs that has material basis in homozygous or compound heterozygous mutation in the PCYT2 gene on chromosome 17q25.3.
Identifier: DOID:0112343
Synonyms: spastic paraplegia 82 autosomal recessive; SPG82
Parent terms: is a autosomal recessive disease; is a hereditary spastic paraplegia
